Myeloid Dendritic Cell Blood Human
Homo sapiens, Enrichr library CellMarker 2024

Set type: marker genes of a cell type
Resource: http://bio-bigdata.hrbmu.edu.cn/CellMarker/

Genes (12):
- NELL1 (neural EGFL like 1)
- CD40 (CD40 molecule)
- CD86 (CD86 molecule)
- CD209 (CD209 molecule)
- CD80 (CD80 molecule)
- CD1C (CD1c molecule)
- LY75 (lymphocyte antigen 75)
- CD4 (CD4 molecule)
- CD83 (CD83 molecule)
- CD207 (CD207 molecule)
- IL3RA (interleukin 3 receptor subunit alpha)
- PDCD1LG2 (programmed cell death 1 ligand 2)
